electrophoretic variant
Drosophila melanogaster, FlyBase phenotype annotations (phenotypic class, or the anatomical structure affected)

Phenotype that is a difference in electrophoretic migration of a gene product compared to wild-type.

Identifier: FBcv:0000438
Parent terms: is a phenotype
Aspect: phenotypic class

Genes whose perturbation gives this phenotype (46):
- svr (silver): svr<poi> PMID:7568156; svr<73L12> PMID:7568156
- Gpdh1 (Glycerol-3-phosphate dehydrogenase 1): Gpdh1<5.3-7.7> (fast) PMID:9919359; Gpdh1<MB5> PMID:1901304; Gpdh1<K3N> PMID:8901136; 36 more
- ry (rosy): ry<1404>; ry<1407>; ry<+15>; 2 more
- Pgi (Phosphoglucose isomerase): Pgi<2> (slow); Pgi<4> (slow)
- Fdh (Formaldehyde dehydrogenase): Fdh<F>; Fdh<S> PMID:8031295; Fdh<S>; 1 more
- Men (Malic enzyme): Men<2> (slow); Men<4> (intermediate); Men<6> (fast)
- DNaseII (Deoxyribonuclease II): DNaseII<S>; DNaseII<F>; DNaseII<I>
- Lcp2 (Larval cuticle protein 2): Lcp2<F> PMID:6173274
- AcpC (Accessory gland protein C): AcpC<null> PMID:3095182
- zip (zipper): zip<mhc-c1.3> PMID:8568878
- Zw (Zwischenferment): G6pd<B> PMID:2560135; G6pd<A> PMID:6786379; G6pd<B> PMID:6786379; 1 more
- Aprt (Adenine phosphoribosyltransferase): Aprt<A> PMID:6407004; Aprt<B> PMID:6407004
- Lcp1 (Larval cuticle protein 1): Lcp1<S> PMID:6173274
- fs(1)Ya (female sterile (1) Young arrest): fs(1)Ya<IAPIR.Hsp26> PMID:10364432; fs(1)Ya<IAPIR.FAPKK.Hsp26> PMID:10364432
- Lcp65Ab1 (Lcp65Ab1): Lcp65Ab1<Sr> (slow) PMID:6173274; Lcp65Ab1<Snr> (slow) PMID:3095183; Lcp65Ab1<Fnr> PMID:3095183; 3 more
- Idh (Isocitrate dehydrogenase): Idh<nGB1> PMID:17246217; Idh<nNC1> PMID:17246217; Idh<S> PMID:8972083; 1 more
- Phox (Phenol oxidase): Phox<I> (intermediate); Phox<F> (fast); Phox<S> (slow)
- Est-P (Esterase P): Est-P<521S> (slow) PMID:12807774; Est-P<255S> (slow) PMID:12807774; Est-P<S-5F> (slow) PMID:12807774; 26 more
- alpha-Est5 (alpha-Esterase-5): α-Est5<S> PMID:8972083; α-Est5<NC2> PMID:17246217; α-Est5<F> PMID:8972083; 2 more
- Sgs3 (Salivary gland secretion 3): Sgs3<e>
- alpha-Est7 (alpha-Esterase-7): α-Est7<S> PMID:8031294; α-Est7<F> PMID:8031294
- Got2 (Glutamate oxaloacetate transaminase 2): Got2<2> PMID:3106567; Got2<7> PMID:3106567; Got2<J> PMID:3106567
- Lcp6: Lcp6<S> PMID:3095183
- Alp1 (Alkaline phosphatase 1): Alp1<S> PMID:4207495; Alp1<0> PMID:17775167; Alp1<S> PMID:4199796; 16 more
- Mdh1 (Malate dehydrogenase 1): Mdh1<F> PMID:8031295; Mdh1<F>; Mdh1<S>; 5 more
- Lcp3 (Larval cuticle protein 3): Lcp3<n1> PMID:6173274
- dec (defective chorion): dec<Fc1>; dec<Fc3>; dec<Fc2>
- Acph-1 (Acid phosphatase 1): Acph-1<n10>; Acph-1<n11>; Acph-1<n4>; 13 more
- Argk1 (Arginine kinase 1): Argk1<A> PMID:2166106; Argk1<B> PMID:2166106
- Dox-3 (Dopa oxidase-3): Dox-3<S> (slow) PMID:3932822; Dox-3<F> (fast) PMID:3932822
- Tpi (Triose phosphate isomerase): Tpi<4> (slow) PMID:6441881; Tpi<6> (fast) PMID:6441881
- Pgm1 (Phosphoglucose mutase 1): Pgm1<M> (intermediate) PMID:28568602; Pgm1<5> (fast); Pgm1<4ts>; 26 more
- AcpGI (Accessory gland protein G-I): AcpGI<null> PMID:3095182
- Est-6 (Esterase 6): Est-6<U> PMID:2509404; Est-6<498F> (slow) PMID:12034506; Est-6<498F> (slow) PMID:10545464; 68 more
- Amy-p (Amylase proximal): Amy-p<1> PMID:8483161; Amy-p<4> PMID:8483161; Amy-p<1> PMID:3024105
- Amy-d (Amylase distal): Amy-d<TN329>
- Sod1 (Superoxide dismutase 1): Sod1<S> PMID:7567977; Sod1<F> PMID:7567977; Sod1<F> PMID:3919383
- PPO1 (Prophenoloxidase 1): PPO1<F> PMID:8251187; PPO1<S> (slow) PMID:8251187
- Pgd (Phosphogluconate dehydrogenase): Pgd<A> PMID:6415362; Pgd<A> PMID:2560135; Pgd<S> PMID:8972083; 5 more
- betaTub85D (beta-Tubulin at 85D): βTub85D<8> PMID:3134362; βTub85D<7> PMID:3134362; βTub85D<6> PMID:3134362
- Pgk (Phosphoglycerate kinase): Pgk<1> (slow); Pgk<3> (fast); Pgk<2> (intermediate); 1 more
- Aldox89A (Aldehyde oxidase at 89A): Aldox89A<nNC8> PMID:17246217; Aldox89A<nNC4> PMID:17246217; Aldox89A<P6> PMID:827556; 16 more
- Lcp65Ag1 (Lcp65Ag1): Lcp65Ag1<S> (slow) PMID:3095183
- Adh (Alcohol dehydrogenase): Adh<F-ChD> PMID:3137352; Adh<S>; Adh<S> PMID:8972083; 37 more
- AcpK (Accessory gland protein K): AcpK<null> PMID:3095182
- Sgs4 (Salivary gland secretion 4): Sgs4<e>; Sgs4<a>
